GO term: negative regulation of vascular associated smooth muscle cell differentiation
Species: Mus musculus
Database: Gene Ontology annotations
Description: Any process that stops, prevents or reduces the frequency, rate or extent of vascular smooth muscle cell differentiation.
Identifier: GO:1905064
Synonyms: down regulation of vascular associated smooth muscle cell differentiation; down regulation of vascular smooth muscle cell differentiation; down regulation of VSMC differentiation; down-regulation of vascular associated smooth muscle cell differentiation; down-regulation of vascular smooth muscle cell differentiation; down-regulation of VSMC differentiation
Parent terms: is a negative regulation of smooth muscle cell differentiation; is a regulation of vascular associated smooth muscle cell differentiation
Regulates: negatively regulates vascular associated smooth muscle cell differentiation
Child terms with annotated genes: negative regulation of cardiac vascular smooth muscle cell differentiation (1)
Aspect: biological process
Evidence codes: IEA electronic annotation; ISO sequence orthology

Genes annotated directly (3):
- Dnmt1 (DNA methyltransferase 1): involved in, IEA; ISO
- Nfatc2 (nuclear factor of activated T cells, cytoplasmic, calcineurin dependent 2): involved in, IEA; ISO
- Pdcd4 (programmed cell death 4): involved in, IEA; ISO

Genes annotated directly: involved in, ISO (4):
Fgf9, Nfatc1, Pdgfb, Nfatc3

Further genes annotated to more specific terms (1):
- Hey2 (hairy/enhancer-of-split related with YRPW motif 2)
